GO term: water transport
Species: Saccharomyces cerevisiae S288C
Database: Gene Ontology annotations
Description: The directed movement of water (H2O) into, out of or within a cell, or between cells, by means of some agent such as a transporter or pore.
Identifier: GO:0006833
Parent terms: is a fluid transport
Aspect: biological process
Evidence codes: IBA biological aspect of ancestor; IDA direct assay; IEA electronic annotation; IMP mutant phenotype

Genes annotated directly (5):
- AQY1 (Aqy1p): involved in, IMP PMID:9765289
- AQY2 (Aqy2p): involved in, IDA PMID:11158584
- AQY3 (Aqy3p): involved in, IBA
- FPS1 (Fps1p): involved in, IBA
- YLL053C (uncharacterized protein): involved in, IEA
